Relations of Homo sapiens CALCA in curated interaction databases, through Pathway Commons

CALCA interacts with ANKRD11 (IntAct/BioGRID) [PMID 32296183]; ATP2B2 (IntAct) [PMID 17689535]; ATP2B4 (IntAct) [PMID 17689535]; BBS1 (IntAct/BioGRID) [PMID 18000879]; BBS4 (IntAct/BioGRID) [PMID 18000879]; CALCR (BIND) [PMID 15155765]; CALCRL (IntAct/BioGRID/HPRD) [PMID 9620797, 23597562, 30209400, 33602864]; CRBN (BioGRID) [PMID 33961781]; DCAF6 (BioGRID) [PMID 33961781]; DLX6 (BioGRID) [PMID 33961781]; ECE1 (BioGRID) [PMID 18039931]; GIP (BioGRID) [PMID 33961781]; GNAS (IntAct) [PMID 30209400]; GNB1 (IntAct) [PMID 30209400]; GNG2 (IntAct) [PMID 30209400]; LRP2 (BioGRID) [PMID 33961781]; NCOA1 (BioGRID) [PMID 33961781]; NRDC (HPRD) [PMID 12590613]; PHF1 (BioGRID) [PMID 33961781]; RAMP1 (IntAct/HPRD) [PMID 12234182, 30209400, 33602864]; RAMP2 (HPRD) [PMID 16531504]; RBM3 (BioGRID) [PMID 26472337]; ZC3H14 (BioGRID) [PMID 33961781].